Phenotype: E lineage variant
Species: Caenorhabditis elegans
Database: WormBase phenotype annotations
Description: The descendants of the E blastomere exhibit altered developmental programs compared to their counterparts in control animals.
Identifier: WBPhenotype:0000834
Parent terms: is a cell physiology phenotype; is a embryonic cell lineage variant

Genes whose perturbation gives this phenotype (15):
- oma-1 (CCCH-type zinc finger protein oma-1): (allele) WBPaper00005930
- lit-1 (Serine/threonine kinase NLK): (allele) WBPaper00002946; (RNAi) WBPaper00026622
- emb-24: (allele) WB:WBVar00145376
- wrm-1 (Armadillo repeat-containing protein wrm-1): (RNAi) WBPaper00002871
- unc-37 (Transcription factor unc-37): (RNAi) WBPaper00025235
- cdk-9 (putative cyclin-dependent kinase 9): (RNAi) WBPaper00005411
- end-1 (GATA-type domain-containing protein): (RNAi) WBPaper00026622
- lag-1 (Suppressor of hairless protein homolog): (RNAi) WBPaper00025235
- apr-1 (Adenomatous polyposis coli protein;Adenomatous polyposis coli protein-related protein 1): (RNAi) WBPaper00002871
- tlf-1 (TATA box-binding protein-like 1): (RNAi) WBPaper00004351; (RNAi) WBPaper00004352
- end-3 (GATA-type domain-containing protein): (RNAi) WBPaper00026622
- glp-1 (glp-1/Notch intracellular domain): (RNAi) WBPaper00025235
- cdc-25.1 (M-phase inducer phosphatase cdc-25.1): (allele) WBPaper00005131
- mom-2 (Protein mom-2): (allele) WBPaper00002870; (RNAi) WBPaper00002871
- kin-19 (Casein kinase I isoform alpha): (RNAi) WBPaper00003768
